Organism: Homo sapiens
Source: ChEA3 tissue library, lymphatic
Content: genes co-expressed with the factor in samples of this tissue

Co-expressed genes (300):
SLC35E3, TRIM72, RP11-124D2.7, FRRS1L, ZNF556, PGBD4, AC073065.3, CNNM2, RP11-542E6.3, RP11-153I24.5, ACBD7, CHST5, EMC3-AS1, ZNF850, ZBTB8B, SLC52A1, TSPAN10, RPL34P3, IGHVII-30-43, LIN28A, TMEM212, RPL21, TERB1, RPLP0P2, BCL11A,
GABPB2, ENSAP1, AC110926.4, HYPK, HERC2P8, ZNF675, SAG, RP11-112N19.1, NEUROD1, HERC2P5, LIPT1, TMEM266, RNFT2, RP11-648O15.1, MTATP6P14, HNRNPA1P54, GDPGP1, RP11-753E22.2, RP11-331G2.6, ZNF716, SLC26A8, P2RX5-TAX1BP3, MGC2752, TSLIG3C, RP11-566K19.12,
CCDC122, RP11-503N18.5, CTC-539A10.7, LRTOMT, CFAP97D1, SPINK9, AC007040.11, BNIP3P37, CKS1BP5, ETFBKMT, OPRD1, ATG10, RP11-229P13.2, AL354828.1, RBM22P2, CTC-661I16.2, ABHD1, ZNF788P, GTF2IRD2, DOCK8-AS1, ASB18, MORN3, MTO1, PEX26, LRRC57,
TMC7, RP5-961K14.2, CREG2, RP11-209M4.1, RP11-265D20.1, RP11-339B9.1, ZNF470, ZNF90, RP3-340H11.2, ZNF793, CNDP1, CRX, ATP5PFP1, AC019109.1, PCMTD1P2, CYP3A43, AC012454.4, RP11-208P4.1, AP4S1, PANK2, BCL2L15, SLC24A4, HMGB1P39, RP11-77B22.1, CFAP107,
ZNF273, ZNF791, RP11-820K3.2, RP3-339A18.3, CFAP74, MRPS17P1, HAP1, AGO3, RDH13, GPR157, GNRHR2, CYP1A2, RP11-382D8.5, PABIR3, IRGQ, C12orf76, AC009967.3, LDHBP1, RP11-5A11.1, ZNF90P2, FRG2, ATAD3C, CARM1LP, TCEA1P3, RPL21P75,
RP1-3E10.2, ACTG1P9, KCNA7, SSTR2, TMEM213, ZFP14, MTND2P12, RSKR, CTD-2014N11.1, LRRD1, LYRM4, NANOG, NACA4P, RP11-583F2.1, SNRPCP20, DISP2, ZNF665, RPL21P135, KRTAP7-1, XXBAC-BCX105G6.12, RP11-344H11.5, NPM1P8, RP1-182O16.1, RP1-34L19.1, CTC-479C5.12,
GOSR1, PARD6B, RP11-1099M24.7, DSE, AC016712.1, RIOK3P1, RPS15AP25, C2orf81, MLANA, CYCSP1, NPAP1P3, ZNF713, PMCHL1, LRRFIP1P1, RP3-476K8.4, RP11-809N15.3, PTMAP2, CDV3P1, HNRNPA1P40, SEPTIN7P7, AC008686.1, HMGB1P12, HMGB3P11, POU5F1B, DEGS2,
RPLP1P11, RAD51D, OR7D2, HSP90AB6P, SLC29A4, HMGB1P21, ZNF26, MTND5P40, RP11-473P24.2, RP11-691N7.6, MPLKIP, CTC-559E9.2, RP11-77H9.1, TRAPPC2, RP3-510O8.3, H3-5, DDX50P1, DCAF13P2, FSCN3, RP11-346I3.2, RP1-102G20.2, AP000619.6, RP11-270M14.1, RHBG, RP11-586D19.1,
SEC14L6, CDHR4, MCF2L2, RP5-837J1.1, COL9A1, HSPD1P8, SNX22, BEND2, HNRNPKP3, AC092638.2, PSTK, ZNF99, GOLGA6L1, TMEM134, SLC19A4P, RPS23P7, MMACHC, RP11-543E8.2, ZBTB7A, RP13-93L13.2, BCL2L14, AP003068.18, RPL10P1, CMB9-22P13.1, FAM221A,
MOBP, PLPP2, EAF2, ZDHHC24, C2orf80, BNIP3P32, RPS2P45, DIRAS2, HSD17B13, RP11-820K3.3, NOL9, PPP1R2P5, RPL36A-HNRNPH2, AP006285.1, AP006285.2, FCAR, RP11-666O2.5, YWHAQP5, CHCHD3P1, L2HGDH, CATSPERG, SLC25A21, TRIM73, RPS3AP35, PRSS27,
RP13-210D15.1, RP11-864N7.2, RP11-310N16.1, PIN4P1, CACNG2, COPS7B, RPS6P20, FBXW10, YWHAQP7, AC004062.2, RP11-2I17.1, ZNF431, RP11-123M21.2, IGHVII-44-3, RPP14, IFT22, PCDHB1, METTL2B, OR1X1P, TVP23A, TCF23, RP11-444B24.2, ZC3H8, FOXK1, RP4-570O12.2,
FRMPD1, NOS1, DNAJA1P4, PABPC3, FAABTP, RP5-836E8.1, FBXL20, KRTAP9-6, NUCKS1P1, GFRAL, RP4-775C13.1, MOG, PTGES3L, B3GNT6, RAD9A, ZFP42, RIPPLY3, CNR2, CRIP1P4, COX19, RP11-266L9.1, NDUFV3, RP11-804M7.1, RP11-359H3.1, PIGP

Transcription factor: ZNF554 (zinc finger protein 554)
